Organism: Homo sapiens
Source: GenCC gene-disease validity submissions

Genes (1):
- CORO1A (coronin 1A): moderate (autosomal recessive, Ambry Genetics); definitive (autosomal recessive, ClinGen) PMID:14734608 PMID:16902139; strong (autosomal recessive, Labcorp Genetics (formerly Invitae)) PMID:18836449 PMID:23522482; supportive (autosomal recessive, Orphanet) PMID:23522482

Disease: severe combined immunodeficiency due to CORO1A deficiency
Identifier: MONDO:0014168
